microRNA: mmu-miR-26b-3p
Species: Mus musculus
Database: DIANA-TarBase v9

Targets supported by HITS-CLIP (202):
Abraxas2 Adam8 Adissp Adk Agl Ahcyl2 Akap10 Alcam Ankrd11 Apbb2 Aqr Arhgap10 Arhgap21 Arid1b Arvcf Ash1l Asxl2 Atg2a Atp8b4 Atxn2 B4galt1 Bag1 Baz1a Birc3 Bltp2
Brcc3 Bzw2 Cadm1 Cand2 Capn1 Cav1 Cd84 Cdk17 Cep350 Chchd4 Clic5 Cmas Corin Ctnna1 Cyld D5Ertd579e Ddx3y Dele1 Dst Dus2 Dusp5 Dvl2 Ecpas Eea1 Ehd4
Eif4g1 Elk1 Enc1 Erc1 Extl3 Ezh1 Fbxl4 Fem1a Fktn Flnc Frmd4a Fxr1 Gata6 Glb1 Gmps Gpatch2l Grpel2 H1f2 H4c14 Hdlbp Hif1a Hint2 Hivep2 Hmga2 Hspa9
Iffo2 Ik Impact Ipo9 Itga6 Kat6a Krcc1 Ky Lamb2 Lpl Ltbp1 Luc7l3 Macf1 Man2b1 Map3k7 Mcm4 Mdn1 Mindy3 Mios Mms22l Mov10l1 Mycbp2 Nabp1 Nampt Nars1
Ncoa3 Ncor2 Ndrg2 Nek9 Nisch Ntn4 Numa1 Ogt Osbp Osbpl8 Oxsm Pakap Pam Parp12 Parp8 Pcdh7 Pcgf3 Pde4d Pdk1 Pdlim5 Pik3cd Pirt Pkd1 Plcb2 Plk2
Plpp3 Plxnd1 Ppfia1 Ppm1a Ppp1r12a Ppp1r18 Ppp1r3a Ppp2cb Ppp2r2a Prkcsh Prpf8 Ptbp3 Ptpn12 Pum1 Qrich1 Rad21 Ralgapb Rbm33 Rlim Rnf13 Rnf149 Rnf213 Rnf31 Rock1 Rprd2
Sbsn Scd2 Setd2 Sf1 Sf3b1 Slc35f6 Slc38a2 Slk Smg1 Smu1 Snx9 Spag9 Sparc Sparcl1 Spty2d1 Srpk1 Ssh1 Strip2 Strn Suclg1 Sv2a Svil Synpo2 Synrg Taf5
Tln1 Tmx4 Tnpo1 Tnpo3 Tnrc6b Tomm40l Tpcn1 Trim24 Trpm7 Ttn Txlnb Ube3a Ube3c Usp15 Usp31 Vegfb Virma Vps13d Wdr45b Xylt2 Zbed6 Zeb1 Zfp36l2 Zkscan1 Zmym4
Znrf1 Zswim8
